Set: Ganglioside GM2 (d18:1/22:0)
Organism: Homo sapiens
Source: Harmonizome dataset HMDB Metabolites of Enzymes
Set type: metabolite
Association: protein-metabolite associations by manual literature curation
Measurement: association by literature curation
Link: http://www.hmdb.ca/metabolites/HMDB04941

Genes (51):
- B3GALT4 (beta-1,3-galactosyltransferase 4)
- B3GALT5 (beta-1,3-galactosyltransferase 5)
- B3GNT5 (UDP-GlcNAc:betaGal beta-1,3-N-acetylglucosaminyltransferase 5)
- B4GALNT1 (beta-1,4-N-acetyl-galactosaminyltransferase 1)
- CD1A (CD1a molecule)
- CD1B (CD1b molecule)
- CD1C (CD1c molecule)
- CD1D (CD1d molecule)
- CD1E (CD1e molecule)
- CPTP (ceramide-1-phosphate transfer protein)
- GBA2 (glucosylceramidase beta 2)
- GBGT1 (globoside alpha-1,3-N-acetylgalactosaminyltransferase 1 (FORS blood group))
- GLB1 (galactosidase beta 1)
- GLTP (glycolipid transfer protein)
- GLTPD2 (glycolipid transfer protein domain containing 2)
- GM2A (ganglioside GM2 activator)
- GPAA1 (glycosylphosphatidylinositol anchor attachment 1)
- HEXA (hexosaminidase subunit alpha)
- HEXB (hexosaminidase subunit beta)
- LBP (lipopolysaccharide binding protein)
- LCT (lactase)
- NEU1 (neuraminidase 1)
- NEU2 (neuraminidase 2)
- NEU3 (neuraminidase 3)
- NEU4 (neuraminidase 4)
- NPC2 (NPC intracellular cholesterol transporter 2)
- PIGA (phosphatidylinositol glycan anchor biosynthesis class A)
- PIGB (phosphatidylinositol glycan anchor biosynthesis class B)
- PIGC (phosphatidylinositol glycan anchor biosynthesis class C)
- PIGF (phosphatidylinositol glycan anchor biosynthesis class F)
- PIGG (phosphatidylinositol glycan anchor biosynthesis class G (EMM blood group))
- PIGH (phosphatidylinositol glycan anchor biosynthesis class H)
- PIGK (phosphatidylinositol glycan anchor biosynthesis class K)
- PIGL (phosphatidylinositol glycan anchor biosynthesis class L)
- PIGM (phosphatidylinositol glycan anchor biosynthesis class M)
- PIGN (phosphatidylinositol glycan anchor biosynthesis class N)
- PIGO (phosphatidylinositol glycan anchor biosynthesis class O)
- PIGP (phosphatidylinositol glycan anchor biosynthesis class P)
- PIGQ (phosphatidylinositol glycan anchor biosynthesis class Q)
- PIGS (phosphatidylinositol glycan anchor biosynthesis class S)
- PIGT (phosphatidylinositol glycan anchor biosynthesis class T)
- PIGU (phosphatidylinositol glycan anchor biosynthesis class U)
- PIGV (phosphatidylinositol glycan anchor biosynthesis class V)
- PIGW (phosphatidylinositol glycan anchor biosynthesis class W)
- PIGX (phosphatidylinositol glycan anchor biosynthesis class X)
- PIGY (phosphatidylinositol glycan anchor biosynthesis class Y)
- PIGZ (phosphatidylinositol glycan anchor biosynthesis class Z (Gwada blood group))
- PLEKHA8 (pleckstrin homology domain containing A8)
- PLEKHA8P1 (pleckstrin homology domain containing A8 pseudogene 1)
- ST3GAL5 (ST3 beta-galactoside alpha-2,3-sialyltransferase 5)
- ST8SIA1 (ST8 alpha-N-acetyl-neuraminide alpha-2,8-sialyltransferase 1)
